Organism: Mus musculus
Source: Mouse Genome Informatics, Mammalian Phenotype annotations of single-gene genotypes

Genes whose perturbation gives this phenotype (7):
- Chd7 (chromodomain helicase DNA binding protein 7): Chd7<Gt(XK403)Byg>/Chd7<+> PMID:29168327
- Cadps2 (Ca2+-dependent activator protein for secretion 2): Cadps2<tm1Tfr>/Cadps2<tm1Tfr> PMID:17344385
- Lrp2 (low density lipoprotein receptor-related protein 2): Lrp2<27SH>/Lrp2<27SH> PMID:22555591
- Mid1 (midline 1): Mid1<tm1Mero>/Y PMID:20181585
- Edaradd (EDAR associated via death domain): Edaradd<cr>/Edaradd<cr> PMID:896803
- Ugt1a2 (UDP glucuronosyltransferase 1 family, polypeptide A2): Ugt1<tm1.1Afmu>/Ugt1<tm1.1Afmu> PMID:22094718; Ugt1<tm1.1Afmu>/Ugt1<tm1.1Afmu> PMID:25062689
- Pds5a (PDS5 cohesin associated factor A): Pds5a<tm1.1Alos>/Pds5a<tm1.1Alos> PMID:24141881

Further genes annotated to more specific terms (4):
- Wwox (WW domain-containing oxidoreductase)
- Kcnj6 (potassium inwardly-rectifying channel, subfamily J, member 6)
- Sun1 (Sad1 and UNC84 domain containing 1)
- Tmem161b (transmembrane protein 161B)

Phenotype: abnormal cerebellum fissure morphology
any structural anomaly of the deep furrows which divide the lobules of the cerebellum, including the postcentral, primary and secondary furrows
Identifier: MP:0009267
Synonyms: abnormal cerebellar fissure morphology
Parent terms: is a abnormal cerebellar cortex morphology
Child terms with annotated genes: absent cerebellum fissure (4)
